Disease: Nabais Sa-de Vries Syndrome, Type 2
Species: Rattus norvegicus
Database: Rat Genome Database disease ontology annotations
Identifier: DOID:9004007
Synonyms: NEDMACE; neurodevelopmental disorder with relative macrocephaly and with or without cardiac or endocrine anomalies; NSDVS2
Parent terms: is a Facies; is a Neurodevelopmental Disorders
Evidence codes: ISO sequence orthology

Genes annotated directly (1):
- Spop (speckle type BTB/POZ protein): ISO from OMIM; ISO from ClinVar PMID:25741868
